Organism: Caenorhabditis elegans
Source: Alliance of Genome Resources disease annotations
Evidence codes: IEA electronic annotation

Associated genes (1):
- npp-22 (Nucleoporin ndc-1): implicated via orthology, IEA based on NDC1 (Hsa)

Disease: neurodevelopmental disorder with achalasia, polyneuropathy, and alacrima
A syndrome characterized by mild developmental delay/impaired intellectual development, variable achalasia, and peripheral motor polyneuropathy without endocrine abnormalities  that has material basis in homozygous mutation in the NDC1 gene (610115) on chromosome 1p32.
Identifier: DOID:0070807
Synonyms: NEDAPA
Parent terms: is a autosomal recessive disease; is a polyneuropathy; is a syndrome; is a Alacrima; is a Neurodevelopmental Disorders; is a achalasia
